# NAD+ biosynthetic process via the salvage pathway

Organism: Bos taurus
Source: Gene Ontology annotations
Aspect: biological process
Evidence codes: IBA biological aspect of ancestor; IEA electronic annotation

The chemical reactions and pathways resulting in the formation of nicotinamide-adenine dinucleotide (NAD+) from vitamin B3 derivatives (including nicotinic acid (NA) and nicotinamide (NAM)), beta-nicotinamide D-ribonucleotide (NMN), nicotinamide riboside (NR) or nicotinate riboside (NAR), without de novo synthesis.

Genes annotated directly (5):
- NMNAT1 (nicotinamide nucleotide adenylyltransferase 1): involved in, IBA; IEA
- NAPRT (nicotinate phosphoribosyltransferase): involved in, IBA; IEA
- PNP (purine nucleoside phosphorylase): involved in, IBA
- NMNAT2 (nicotinamide nucleotide adenylyltransferase 2): involved in, IBA
- LOC790312 (purine nucleoside phosphorylase): involved in, IBA

Identifier: GO:0034355
Synonyms: NAD biosynthetic process via the salvage pathway; NAD salvage; NAD salvage pathway
Parent terms: is a NAD+ biosynthetic process; is a pyridine nucleotide salvage; is a purine nucleotide salvage
